# hsa-miR-1247

Organism: Homo sapiens
Source: Harmonizome dataset TargetScan Predicted Conserved microRNA Targets
Set type: microRNA
Association: target gene-microRNA associations predicted using conserved miRNA seed sequences
Measurement: association by computational motif search

microRNA 1247. microRNAs (miRNAs) are short (20-24 nt) non-coding RNAs that are involved in post-transcriptional regulation of gene expression in multicellular organisms by affecting both the stability and translation of mRNAs. miRNAs are transcribed by RNA polymerase II as part of capped and polyadenylated primary transcripts (pri-miRNAs) that can be either protein-coding or non-coding. The primary transcript is cleaved by the Drosha ribonuclease III enzyme to produce an approximately 70-nt stem-loop precursor miRNA (pre-miRNA), which is further cleaved by the cytoplasmic Dicer ribonuclease to generate the mature miRNA and antisense miRNA star (miRNA*) products. The mature miRNA is incorporated into a RNA-induced silencing complex (RISC), which recognizes target mRNAs through imperfect base pairing with the miRNA and most commonly results in translational inhibition or destabilization of the target mRNA. The RefSeq represents the predicted microRNA stem-loop. [provided by RefSeq, Sep 2009] (NCBI Entrez Gene Database, 100302145)

Genes (13):
MYCBP2, RCC2, STX1B, BRSK1, RBM19, MOCS1, ZBTB46, BLCAP, RARA, PHF21A, IGSF9B, CPEB4, CREBZF

Link: http://www.targetscan.org/cgi-bin/targetscan/vert_70/targetscan.cgi?mirg=hsa-miR-1247
